Organism: Homo sapiens
Source: Gene Ontology annotations
Aspect: biological process
Evidence codes: IEA electronic annotation

Genes annotated directly (1):
- RENBP (renin binding protein): involved in, IEA

Further genes annotated to more specific terms (41):
- ALDH1A1 (aldehyde dehydrogenase 1 family member A1)
- AMDHD2 (amidohydrolase domain containing 2)
- B4GALNT2 (beta-1,4-N-acetyl-galactosaminyltransferase 2 (SID blood group))
- CHI3L1 (chitinase 3 like 1)
- CHI3L2 (chitinase 3 like 2)
- CHIA (chitinase acidic)
- CHIT1 (chitinase 1)
- CHST1 (carbohydrate sulfotransferase 1)
- CHST2 (carbohydrate sulfotransferase 2)
- CHST3 (carbohydrate sulfotransferase 3)
- CHST4 (carbohydrate sulfotransferase 4)
- CHST5 (carbohydrate sulfotransferase 5)
- CHST6 (carbohydrate sulfotransferase 6)
- CHST7 (carbohydrate sulfotransferase 7)
- CMAS (cytidine monophosphate N-acetylneuraminic acid synthetase)
- CSGALNACT1 (chondroitin sulfate N-acetylgalactosaminyltransferase 1)
- CTBS (chitobiase)
- EXTL2 (exostosin like glycosyltransferase 2)
- FN3K (fructosamine 3 kinase)
- GFPT1 (glutamine--fructose-6-phosphate transaminase 1)
- GFPT2 (glutamine--fructose-6-phosphate transaminase 2)
- GNE (glucosamine (UDP-N-acetyl)-2-epimerase/N-acetylmannosamine kinase)
- GNPDA1 (glucosamine-6-phosphate deaminase 1)
- GNPDA2 (glucosamine-6-phosphate deaminase 2)
- GNPNAT1 (glucosamine-phosphate N-acetyltransferase 1)
- HEXB (hexosaminidase subunit beta)
- LARGE1 (LARGE xylosyl- and glucuronyltransferase 1)
- MGAT3 (beta-1,4-mannosyl-glycoprotein 4-beta-N-acetylglucosaminyltransferase)
- NAGK (N-acetylglucosamine kinase)
- NANP (N-acetylneuraminic acid phosphatase)
- NANS (N-acetylneuraminate synthase)
- NPL (N-acetylneuraminate pyruvate lyase)
- OGA (O-GlcNAcase)
- OVGP1 (oviductal glycoprotein 1)
- PGM3 (phosphoglucomutase 3)
- SLC35A1 (solute carrier family 35 member A1)
- SLC35A3 (solute carrier family 35 member A3)
- ST3GAL1 (ST3 beta-galactoside alpha-2,3-sialyltransferase 1)
- ST6GAL1 (ST6 beta-galactoside alpha-2,6-sialyltransferase 1)
- UAP1 (UDP-N-acetylglucosamine pyrophosphorylase 1)
- UAP1L1 (UDP-N-acetylglucosamine pyrophosphorylase 1 like 1)

GO term: amino sugar metabolic process
The chemical reactions and pathways involving any amino sugar, sugars containing an amino group in place of a hydroxyl group.
Identifier: GO:0006040
Synonyms: amino sugar metabolism; aminosaccharide metabolic process; aminosaccharide metabolism
Parent terms: is a carbohydrate derivative metabolic process
Child terms with annotated genes: chitin metabolic process (6); D-glucosamine metabolic process (3); N-acetylglucosamine metabolic process (18); UDP-N-acetylglucosamine metabolic process (13); N-acetylmannosamine metabolic process (1); N-acetylneuraminate metabolic process (13); UDP-N-acetylgalactosamine metabolic process (3); fructosamine metabolic process (2); amino sugar catabolic process (13); amino sugar biosynthetic process (13)
